Set: organelle disassembly
Species: Homo sapiens
Database: Harmonizome dataset GO Biological Process Annotations 2025
Description: The disaggregation of an organelle into its constituent components. (Gene Ontology, GO_1903008)
Link: http://amigo.geneontology.org/amigo/term/GO:1903008
Set type: biological process
Association: gene-biological process associations from curated gene annotations
Measurement: association by literature curation

Genes (45):
- ABCE1 (ATP binding cassette subfamily E member 1)
- ASCC2 (activating signal cointegrator 1 complex subunit 2)
- ASCC3 (activating signal cointegrator 1 complex subunit 3)
- AURKA (aurora kinase A)
- CDK1 (cyclin dependent kinase 1)
- CDK5RAP3 (CDK5 regulatory subunit associated protein 3)
- CHKA (choline kinase alpha)
- DDRGK1 (DDRGK domain containing 1)
- DENR (density regulated re-initiation and release factor)
- DYRK3 (dual specificity tyrosine phosphorylation regulated kinase 3)
- EIF2D (eukaryotic translation initiation factor 2D)
- FAF2 (Fas associated factor family member 2)
- GFM2 (GTP dependent ribosome recycling factor mitochondrial GFM2)
- GOLGA2 (golgin A2)
- HBS1L (HBS1 like translational GTPase)
- HDAC6 (histone deacetylase 6)
- KAT5 (lysine acetyltransferase 5)
- KIF5B (kinesin family member 5B)
- KIF9 (kinesin family member 9)
- KLC1 (kinesin light chain 1)
- MAP4 (microtubule associated protein 4)
- MCTS1 (MCTS1 re-initiation and release factor)
- MRRF (mitochondrial ribosome recycling factor)
- MTIF2 (mitochondrial translational initiation factor 2)
- MTIF3 (mitochondrial translational initiation factor 3)
- NEDD9 (neural precursor cell expressed, developmentally down-regulated 9)
- PELO (pelota mRNA surveillance and ribosome rescue factor)
- PLAAT1 (phospholipase A and acyltransferase 1)
- PLAAT3 (phospholipase A and acyltransferase 3)
- PLIN2 (perilipin 2)
- PLIN3 (perilipin 3)
- PLK3 (polo like kinase 3)
- PNPLA2 (patatin like domain 2, triacylglycerol lipase)
- PRKAA1 (protein kinase AMP-activated catalytic subunit alpha 1)
- PRKAA2 (protein kinase AMP-activated catalytic subunit alpha 2)
- PTGES2 (prostaglandin E synthase 2)
- RRP7A (ribosomal RNA processing 7 homolog A)
- STX5 (syntaxin 5)
- TRIM21 (tripartite motif containing 21)
- TRIP4 (thyroid hormone receptor interactor 4)
- UFL1 (UFM1 specific ligase 1)
- UFSP2 (UFM1 specific peptidase 2)
- VCP (valosin containing protein)
- VRK1 (VRK serine/threonine kinase 1)
- ZFAND1 (zinc finger AN1-type containing 1)
